VAX1 (ventral anterior homeobox 1)
Homo sapiens, ChEA3 tissue library, urinary

Content: genes co-expressed with the factor in samples of this tissue

Co-expressed genes (300):
GSC NKX2-2 PAX7 LMX1A SPPL2C NEUROD6 C1QL2 OR4E2 AC073135.3 FRG2FP GRP RP13-16H11.9 RP13-77O11.8 SSX15P AMER2 ARX KRT40 PRAC1 PCDH8 RP11-552J9.9 RP11-552J9.11 SLC18A3 KCNK18 OR4E1 LOXHD1
ADGRA1 SHISA7 ADARB2 UGT3A2 TMEM114 STMN4 FRG2C SPHKAP ADRA1D SERTM1 CTC-327F10.1 GSTM3P1 SOX1 TPTE2 CYP26B1 TMEM215 NEU4 MLC1 FFAR3 TRMT9B KRTAP4-11 DRD2 SSX19P ACTN2 EGR4
SSX6P GOT1L1 DKK2 STEAP1 RP13-34L8.7 ANKRD18DP JAKMIP2 ARPP21 KRTAP10-6 RP11-728L1.1 RP11-552J9.12 LINGO1 SHANK1 GABRD PGLYRP2 AIFM1P1 ISM2 CHAT REEP1 RP11-344N17.12 KRTAP10-13P KRTAP21-1 BRINP2 SCN1A BDP1
CTB-16J4.1 SYN1 DLG2 RP11-38O23.7 NR0B1 ALX4 NKX6-1 RP11-159H10.1 SLCO5A1 MYOM2 KRTAP10-8 RP11-552J9.1 MARK2P11 HAP1 RP11-369K16.1 AKAP7 KB-288A10.19 GPR142 NSUN6 PRKCB SSX8P CTD-2197M16.1 GAL3ST2 XG KDSR
IGHV3-71 PCDHB3 GPR42 LIPI RP11-185O21.1 VN1R96P KMO PCDHA3 CSPG5 KSR1 NRN1 PCSK2 ENPP1 TSPY20P TRAV1-2 PCDHB16 OR7E156P CCDC171 XAGE1B SEPTIN5 ADGRG2 NPW XAGE1A CRHR1 TRAPPC2P7
RP11-552E4.3 TCERG1L RP11-157B13.13 RP11-157B13.3 GDAP1 SSX9P SCG2 STEAP2 SYT4 ARC CLVS2 WDR70 CHN2 LONRF1 GRM2 SSX3 TAFA5 NPY PCDHA2 ABRAXAS1 KRTAP4-12 SHTN1 RPL7AP64 CALCB AP4B1
KRTAP10-7 RP11-69M1.1 TSHZ3 NDST4 CDH23 PUDPP2 RP11-361A23.1 PNMA3 TOX2 SSX11P AGAP12P MCF2 OLFM2 IGLV2-5 KRTAP12-4 IGSF21 STEAP3 ADRB3 GP1BB TSPAN8 KRTAP10-10 RTP5 CACNA1B JPH1 AC073135.2
RP11-344N17.15 BTBD17 GFRA2 CLEC11A HOXD13 MAPT RPS3AP35 LMO2 MUPP FOXI3 TSPEAR TENT5A SEZ6L DPF3 CARMIL3 IGLON5 CCER2 RCN3 STRCP1 SLITRK1 SLC24A3 ARHGEF6 GYG2 TBC1D15 TRAV6
CDRT15P5 ZNF276 ECE2 EVX2 RP11-13A1.2 CGREF1 PCDH17 U82670.9 TMEM59L PCDHA8 KRTAP10-5 TMPRSS9 PHAX SLC35F3 MTND2P20 FRMPD2B KRTAP12-2 DOC2GP PAX1 POU3F2 MACROH2A2 ITM2A FAM238B CLEC4F DAB1
OSGEP HOXC11 VDAC1P9 LRRC4C ANKRD26P3 SEC31B LMLN ASGR1 MMP17 ERFE PAX3 GRM8 BRSK2 SLC16A11 NPAS4 KRTAP4-8 KRTAP10-11 RIPOR3 NCKAP1L CRISPLD1 UNC5A USP9YP2 STARD13 RCOR1 HELQ
KRTAP4-7 KCNAB3 OR7E104P RP11-949J7.8 DUX4L46 ZNF177 CACNG8 KRTAP10-12 CCK OR2L5 GRIK3 PCDHGB2 TPTE2P1 ARHGAP17 C22orf15 USP32P1 AC104073.1 MGAT5B KRTAP10-3 APBB3 CTC-523E23.10 BCL11B TSPYL2 PCDHGA12 DNAJC12
SNX3P1X FAM90A20 PCDHB4 ADAMTS10 WSB1 OR7A15P SFTPA3P TRAV3 SSX2B ZC3H13 RP11-5A19.5 ADRB1 CPB2 NPY1R RP11-82O2.2 PDE1B ANGEL1 FNBP1 PLPP6 WASF1 DCX OR10G1P POU6F1 RNF212 PRRT4
